Disease: Leber hereditary optic neuropathy with demyelinating disease of CNS
Species: Caenorhabditis elegans
Database: Alliance of Genome Resources disease annotations
Description: A Leber plus disease characterized by Leber hereditary optic neuropathy and demyelination in the central nervous system.
Identifier: DOID:0111756
Synonyms: optic atrophy with demyelinating disease of CNS
Parent terms: is a Leber plus disease; is a Hereditary Central Nervous System Demyelinating Diseases
Evidence codes: IEA electronic annotation

Associated genes (2):
- mecr-1 (Enoyl-): implicated via orthology, IEA based on ETR1 (Sce)
- mecr-2 (Enoyl-): implicated via orthology, IEA based on ETR1 (Sce)
